Decreased nerve conduction velocity
Homo sapiens, Human Phenotype Ontology gene annotations

A reduction in the speed at which electrical signals propagate along the axon of a neuron.

Identifier: HP:0000762
Synonyms: Decreased NCV; Decreased nerve conduction velocities; Delayed nerve conduction velocity; Reduced nerve conduction velocities; Slow nerve conduction velocity; Slowed nerve conduction velocities
Parent terms: is a Abnormal nerve conduction velocity
Child terms with annotated genes: Decreased motor nerve conduction velocity (65); Decreased sensory nerve conduction velocity (29); Motor conduction block (2)

Genes with this phenotype in their diseases (55):
- BAG3 (BAG cochaperone 3): Charcot-Marie-Tooth disease axonal type 2JJ (OMIM:621095, 5/5)
- TPI1 (triosephosphate isomerase 1): Triose phosphate-isomerase deficiency (ORPHA:868, occasional)
- ERCC8 (ERCC excision repair 8, CSA ubiquitin ligase complex subunit): Cockayne syndrome type 1 (OMIM:216400)
- KIF1A (kinesin family member 1A): neuropathy, hereditary sensory and autonomic, type 2A (OMIM:201300)
- MYH14 (myosin heavy chain 14): MYH14-related peripheral neuropathy-myopathy-hoarseness-hearing loss syndrome (ORPHA:397744, frequent)
- NDRG1 (N-myc downstream regulated 1): Charcot-Marie-Tooth disease type 4D (OMIM:601455, 2/2)
- LITAF (lipopolysaccharide induced TNF factor): Charcot-Marie-Tooth disease type 1C (OMIM:601098, 2/2)
- VCP (valosin containing protein): Autosomal dominant Charcot-Marie-Tooth disease type 2Y (ORPHA:435387, frequent); Adult-onset distal myopathy due to VCP mutation (ORPHA:329478, occasional)
- ATXN10 (ataxin 10): spinocerebellar ataxia type 10 (OMIM:603516)
- MATR3 (matrin 3): amyotrophic lateral sclerosis type 21 (OMIM:606070, 3/7); Vocal cord and pharyngeal distal myopathy (ORPHA:600, very rare)
- LAMA2 (laminin subunit alpha 2): muscular dystrophy, limb-girdle, autosomal recessive 23 (OMIM:618138, 1/1)
- LYST (lysosomal trafficking regulator): Chediak-Higashi syndrome (OMIM:214500); Chédiak-Higashi syndrome (ORPHA:167, occasional)
- SOX10 (SRY-box transcription factor 10): PCWH syndrome (OMIM:609136)
- WNK1 (WNK lysine deficient protein kinase 1): neuropathy, hereditary sensory and autonomic, type 2A (OMIM:201300)
- PEX6 (peroxisomal biogenesis factor 6): peroxisome biogenesis disorder 4B (OMIM:614863)
- AIFM1 (apoptosis inducing factor mitochondria associated 1): X-linked Charcot-Marie-Tooth disease type 4 (ORPHA:101078, very frequent)
- ABHD12 (abhydrolase domain containing 12, lysophospholipase): PHARC syndrome (OMIM:612674)
- SUCLA2 (succinate-CoA ligase ADP-forming subunit beta): Mitochondrial DNA depletion syndrome, encephalomyopathic form with methylmalonic aciduria (ORPHA:1933, very frequent)
- PNPT1 (polyribonucleotide nucleotidyltransferase 1): Combined oxidative phosphorylation defect type 13 (ORPHA:319514, occasional); combined oxidative phosphorylation defect type 13 (OMIM:614932, 1/1)
- ERCC3 (ERCC excision repair 3, TFIIH core complex helicase subunit): xeroderma pigmentosum group B (OMIM:610651)
- CYP27A1 (cytochrome P450 family 27 subfamily A member 1): Cerebrotendinous xanthomatosis (ORPHA:909, frequent)
- FBN1 (fibrillin 1): Acromicric dysplasia (ORPHA:969, frequent)
- SCN9A (sodium voltage-gated channel alpha subunit 9): neuropathy, hereditary sensory and autonomic, type 2A (OMIM:201300)
- IGHMBP2 (immunoglobulin mu DNA binding protein 2): autosomal recessive distal spinal muscular atrophy 1 (OMIM:604320)
- SLC12A6 (solute carrier family 12 member 6): agenesis of the corpus callosum with peripheral neuropathy (OMIM:218000, 1/1)
- NFASC (neurofascin): neurodevelopmental disorder with central and peripheral motor dysfunction (OMIM:618356)
- ARSA (arylsulfatase A): Metachromatic leukodystrophy, late infantile form (ORPHA:309256, frequent); Metachromatic leukodystrophy, adult form (ORPHA:309271, frequent); Metachromatic leukodystrophy, juvenile form (ORPHA:309263, frequent); 1 more
- KLC4 (kinesin light chain 4): early-childhood-onset neurodegeneration with retinitis pigmentosa, sensorineural hearing loss, and demyelinating peripheral neuropathy (OMIM:621129, 3/3)
- DHX16 (DEAH-box helicase 16): neuromuscular disease and ocular or auditory anomalies with or without seizures (OMIM:618733)
- SLC25A15 (solute carrier family 25 member 15): ornithine translocase deficiency (OMIM:238970)
- GALC (galactosylceramidase): Late-infantile/juvenile Krabbe disease (ORPHA:206443, frequent); Infantile Krabbe disease (ORPHA:206436, frequent); Krabbe disease (OMIM:245200)
- PSAP (prosaposin): Metachromatic leukodystrophy, late infantile form (ORPHA:309256, frequent); metachromatic leukodystrophy due to saposin B deficiency (OMIM:249900, 2/2); Metachromatic leukodystrophy, adult form (ORPHA:309271, frequent); 2 more
- RETREG1 (reticulophagy regulator 1): neuropathy, hereditary sensory and autonomic, type 2A (OMIM:201300)
- NEU1 (neuraminidase 1): Sialidosis type 1 (ORPHA:812, frequent)
- NEFL (neurofilament light chain): Autosomal dominant Charcot-Marie-Tooth disease type 2E (ORPHA:99939, very rare); Charcot-Marie-Tooth disease type 1F (ORPHA:101085, very frequent)
- MFF (mitochondrial fission factor): MFF-related encephalopathy due to mitochondrial and peroxisomal fission defect (ORPHA:485421, frequent)
- LTBP3 (latent transforming growth factor beta binding protein 3): Acromicric dysplasia (ORPHA:969, frequent)
- PDK3 (pyruvate dehydrogenase kinase 3): X-linked Charcot-Marie-Tooth disease type 6 (ORPHA:352675, very frequent)
- FIG4 (FIG4 phosphoinositide 5-phosphatase): Charcot-Marie-Tooth disease type 4J (OMIM:611228)
- PMP22 (peripheral myelin protein 22): Charcot-Marie-Tooth disease type 1E (ORPHA:90658, very frequent)
- DEGS1 (delta 4-desaturase, sphingolipid 1): leukodystrophy, hypomyelinating, 18 (OMIM:618404, very rare)
- GDAP1 (ganglioside induced differentiation associated protein 1): Autosomal recessive Charcot-Marie-Tooth disease with hoarseness (ORPHA:101097); Charcot-Marie-Tooth disease type 4A (ORPHA:99948, very frequent); Autosomal dominant Charcot-Marie-Tooth disease type 2K (ORPHA:99944, frequent)
- MPZ (myelin protein zero): Charcot-Marie-Tooth disease type 1B (ORPHA:101082, frequent)
- ARHGEF10 (Rho guanine nucleotide exchange factor 10): autosomal dominant slowed nerve conduction velocity (OMIM:608236)
- ATP7B (ATPase copper transporting beta): Wilson disease (OMIM:277900, 1/1)
- HSD17B4 (hydroxysteroid 17-beta dehydrogenase 4): d-bifunctional protein deficiency (OMIM:261515, 16/24)
- PLP1 (proteolipid protein 1): Null syndrome (ORPHA:280234, frequent)
- RAI1 (retinoic acid induced 1): PMP22-RAI1 contiguous gene duplication syndrome (ORPHA:477817, occasional)
- DNM2 (dynamin 2): fetal akinesia-cerebral and retinal hemorrhage syndrome (OMIM:615368, 2/2)
- PLA2G6 (phospholipase A2 group VI): neurodegeneration with brain iron accumulation 2A (OMIM:256600, 5/6)
- SBF1 (SET binding factor 1): Charcot-Marie-Tooth disease type 4B3 (OMIM:615284, 3/3)
- SAMD9L (sterile alpha motif domain containing 9 like): ataxia-pancytopenia syndrome (OMIM:159550)
- GFM2 (GTP dependent ribosome recycling factor mitochondrial GFM2): Combined oxidative phosphorylation defect type 39 (ORPHA:565624, occasional)
- ERCC6 (ERCC excision repair 6, chromatin remodeling factor): Cockayne syndrome type 2 (OMIM:133540)
- FBLN5 (fibulin 5): macular degeneration, age-related, 3 (OMIM:608895, occasional)

Genes in whose patients this phenotype was looked for and not seen (1):
- FIG4 : amyotrophic lateral sclerosis type 11 (OMIM:612577, 0/9)

Further genes annotated to more specific terms (60):
- AARS1 (alanyl-tRNA synthetase 1)
- ARHGAP19 (Rho GTPase activating protein 19)
- ATP11A (ATPase phospholipid transporting 11A)
- ATXN1 (ataxin 1)
- BSCL2 (BSCL2 lipid droplet biogenesis associated, seipin)
- CCT5 (chaperonin containing TCP1 subunit 5)
- CNTNAP1 (contactin associated protein 1)
- CTDP1 (CTD phosphatase 1)
- DCAF8 (DDB1 and CUL4 associated factor 8)
- DNAJC3 (DnaJ heat shock protein family (Hsp40) member C3)
- EGR2 (early growth response 2)
- FBXO38 (F-box protein 38)
- FGD4 (FYVE, RhoGEF and PH domain containing 4)
- FLVCR1 (FLVCR choline and heme transporter 1)
- FXN (frataxin)
- GJB1 (gap junction protein beta 1)
- GJC2 (gap junction protein gamma 2)
- HK1 (hexokinase 1)
- HPDL (4-hydroxyphenylpyruvate dioxygenase like)
- HSPB1 (heat shock protein family B (small) member 1)
- HYCC1 (hyccin PI4KA lipid kinase complex subunit 1)
- ITPR3 (inositol 1,4,5-trisphosphate receptor type 3)
- JPH1 (junctophilin 1)
- KIF1B (kinesin family member 1B)
- LIG3 (DNA ligase 3)
- LMNA (lamin A/C)
- LRSAM1 (leucine rich repeat and sterile alpha motif containing 1)
- MED25 (mediator complex subunit 25)
- MFN2 (mitofusin 2)
- MORC2 (MORC family CW-type zinc finger 2)
- MTMR2 (myotubularin related protein 2)
- MTRFR (mitochondrial translation release factor in rescue)
- NALCN (sodium leak channel, non-selective)
- NGLY1 (N-glycanase 1)
- NOTCH2NLC (notch 2 N-terminal like C)
- PLEKHG5 (pleckstrin homology and RhoGEF domain containing G5)
- PNKP (polynucleotide kinase 3'-phosphatase)
- POLG (DNA polymerase gamma, catalytic subunit)
- PRPS1 (phosphoribosyl pyrophosphate synthetase 1)
- PRX (periaxin)
- PTRH2 (peptidyl-tRNA hydrolase 2)
- RAB7A (RAB7A, member RAS oncogene family)
- REEP1 (receptor accessory protein 1)
- RRM2B (ribonucleotide reductase regulatory TP53 inducible subunit M2B)
- SACS (sacsin molecular chaperone)
- SBF2 (SET binding factor 2)
- SCP2 (sterol carrier protein 2)
- SETX (senataxin)
- SH3TC2 (SH3 domain and tetratricopeptide repeats 2)
- SIGMAR1 (sigma receptor chaperone 1)
- SORD (sorbitol dehydrogenase)
- SPTLC1 (serine palmitoyltransferase long chain base subunit 1)
- SPTLC2 (serine palmitoyltransferase long chain base subunit 2)
- TBC1D20 (TBC1 domain family member 20)
- TDP1 (tyrosyl-DNA phosphodiesterase 1)
- TRIM2 (tripartite motif containing 2)
- TYMP (thymidine phosphorylase)
- UQCRC1 (ubiquinol-cytochrome c reductase core protein 1)
- YARS1 (tyrosyl-tRNA synthetase 1)
- YME1L1 (YME1 like 1 ATPase)
